Multiple respiratory chain enzyme deficiencies
Homo sapiens, Enrichr library Rare Diseases AutoRIF ARCHS4 Predictions

Set type: genes associated with a disease
Resource: https://amp.pharm.mssm.edu/geneshot/

Genes (200):
MSRB1, FITM1, MTMR14, ABCD1, PILRA, STAB1, NPC2, RELT, SHKBP1, NINJ1, TLR8, TWF2, ESRRA, IRF5, LGMN, PIK3R5, STAT5A, OGFR, VAV1, LRRC25, GPX1, RHOG, ADRM1, C1QA, FCGRT,
HCLS1, ACP5, BLVRB, RNASE1, CYTH4, CYC1, FHOD1, LILRB2, KCNQ1, WI2-1896O14.1, IL10RA, RAB20, CREG1, ACSL1, GRN, PERM1, TLR2, UQCRFS1, ATP6V0D1, TNFAIP2, DOK3, PIM3, TOM1, SLC43A3, PSAP,
MOB3C, CXCL16, UNC13D, HK3, WAS, AUP1, NCF2, ZNF710, PLAUR, NAPA, MB, TBXAS1, TYMP, CTSD, ANXA11, SLC8B1, OGDH, AP5B1, CEBPB, OSCAR, RXRA, ACADVL, MAP2K3, MAPKAPK3, AURKAIP1,
TRIM54, RIN3, STK40, HCK, UNC93B1, SDHB, IFI30, HEXB, SQOR, CTSB, ADAM8, SEPHS2, C5AR1, AIF1, TSPO, FTL, IKBKG, LAP3, NRROS, GRB2, RILP, COQ8A, CAPG, LGALS9, PLCB2,
GAMT, ADGRE2, STXBP2, LYN, GRK6, NDUFV1, MAPKAPK2, CCR5, LAPTM5, RAB7B, FHL3, LILRB5, ITGAX, ACP2, TRPM2, TYROBP, EFHD2, SECTM1, CCDC69, IFNGR2, FMNL1, CD163, SIGLEC9, MGAT1, FOLR2,
CTSS, TNFSF13, TNFRSF1B, CD14, NADK, CD68, C3AR1, BCAP31, PLEKHO2, FERMT3, STX11, TCAP, ARHGAP27, LILRA6, CTSZ, RNF19B, MMP9, ICAM1, LITAF, APOBR, EMILIN2, MAN2B1, TNIP1, SIGLEC1, ACO2,
TALDO1, CSF1R, ARAP1, LDHD, AOAH, VASP, C1QC, CNPY3, VSIR, CCR1, NR1H3, TCIRG1, PTAFR, ITGAM, GMIP, CYBB, PSTPIP2, ELL, MYO1F, IL6R, FLVCR2, IMPDH1, THEMIS2, MCRIP2, GPR84,
EHD1, CYBA, EHBP1L1, MAF1, AMPD3, SLC43A2, ARRB2, PRKCD, LILRB4, VSIG4, NCF4, SCAMP2, PPIF, ARAF, SLC15A3, BCL3, RELB, RPS6KA1, CTSA, NCKAP1L, OAZ1, SPI1, TFEB, LILRB3, NPL
